Organism: Drosophila melanogaster
Source: Gene Ontology annotations
Aspect: biological process
Evidence codes: IBA biological aspect of ancestor; IEA electronic annotation; IMP mutant phenotype; ISS sequence or structural similarity; NAS non-traceable author statement

Genes annotated directly (15):
- Elp4 (Elongator complex protein 4): involved in, NAS PMID:36302967; IEA; IBA
- Elp5 (Elongator complex protein 5): involved in, NAS PMID:36302967; IEA
- CG18528 (uncharacterized protein): involved in, IBA
- Urm1 (Ubiquitin-related modifier 1): involved in, IEA
- Elp3 (Elongator complex protein 3): involved in, NAS PMID:36302967; ISS
- Ctu1 (Cytosolic thiouridylase subunit 1): involved in, IEA; ISS
- Elp2 (Elongator complex protein 2): involved in, NAS PMID:36302967; IEA
- Elp6 (Elongator complex protein 6): involved in, NAS PMID:36302967; IEA
- CG3587 (uncharacterized protein): involved in, IBA; IEA
- Ctu2 (Cytosolic thiouridylase subunit 2): involved in, IEA; ISS
- Uba4 (Ubiquitin-like activating enzyme 4): involved in, IEA
- Elp1 (Elongator complex protein 1): involved in, NAS PMID:36302967; IEA
- CG4610 (uncharacterized protein): involved in, IEA
- fid (fire dancer): involved in, IBA
- CG17807 (uncharacterized protein): involved in, IMP PMID:37642556; IBA

Complexes and other annotated entities (1):
- Elongator holoenzyme complex: involved in, NAS PMID:36302967

Further genes annotated to more specific terms (2):
- CG3021 (uncharacterized protein)
- Dph3 (Diphthamide biosynthesis 3)

GO term: tRNA wobble uridine modification
The process in which a uridine at position 34 of a tRNA is post-transcriptionally modified. The wobble nucleoside of the tRNA sequence  (position 34) corresponds to the first position of the anticodon.
Identifier: GO:0002098
Parent terms: is a tRNA wobble base modification
Child terms with annotated genes: tRNA wobble position uridine thiolation (4); tRNA wobble base 5-methoxycarbonylmethyl-2-thiouridinylation (3); mitochondrial tRNA wobble uridine modification (3)
